GeneRIF Biological Term Annotations
Organism: Homo sapiens
Source: Harmonizome
Statements describing functions of genes distilled from biomedical publications

sth: MAPT, STH
ef2: ANXA1, EEF2, TALDO1P1
texas: CAPN10, F5, IL10, MC1R, RGS6, TFPI
peef2k: EEF2, EEF2K
salbutamol: ADRB2, DOK7, NOS3
tropica: NOS2, TNFRSF8
pao: PAOX, SAT1, SMOX
reciprocity: GRK5, IL10, OXT
gliosarcoma: FREM2, IDH2, LHFPL6, MGMT, RB1, STOML3
sarm1: PINK1, RS1, SARM1, TRAF6
  sterile alpha and TIR motif containing 1.  (NCBI Entrez Gene Database, 23098)
ketanserin: ADRA1B, KCNA3
leisure: APOE, EDN1, IL6
mbr: BCL2, FPGS
s6b: CIITA, PSMC3
hydroxylamine: CYB5A, CYB5R3, IRS1
  The simplest hydroxylamine, consisting of ammonia bearing a hydroxy substituent. It is an intermediate in the biological nitrification by microbes like bacteria. (Chemical Entities of Biological Interest Ontology, CHEBI_15429)
salpingitis: CXCL8, LIF
ssx4: MAGEA3, SSX1, SSX2, SSX3, SSX4, XAGE1B
azole: CYP46A1, NR1I2
mics1: CYCS, GHITM
albright: FGF23, GNAS, GPC1
pip5ki: DVL1, PI4K2A
c1a: ARF1, PKD2, PRKCA, PRKCG
seta: APC, PDCD6IP, SH3KBP1
  A simple epithelial sense organ of an invertebrate (as an insect) usually in the form of a spine, plate, rod, cone, or peg that is composed of one or a few cells with a nerve connection. (BRENDA Tissue and Enzyme Source Ontology, BTO_0001237)
phe28: IGF1R, INSR
mir892a: CYP1A1, MIR892A
mir5095p: MIR509-1, MIR509-2, MIR509-3
s17: DLL4, RPS17
royal: ESR1, ESR2
s704c: DISC1, NDEL1
t1799a: BRAF, STAT1
